Regulator: SREBF2 (sterol regulatory element binding transcription factor 2)
Organism: Homo sapiens
Source: RegNetwork

Targets (885):
AAMDC, AARS1, AATF, ABCA1, ABCA8, ABCB8, ABCG5, ABCG8, ABHD14B, ABR, ACAT2, ACBD6, ACE, ACLY, ACOT7, ACSS2, ACTG1P20, ACTN3, ADAMTS15, ADAMTSL2, ADCY10, ADCY5, ADGRF3, ADPGK-AS1, AFF4,
AJUBA, AKAP1, ALG1, ALKBH6, ALOX12-AS1, AMD1, AMDHD2, AMMECR1L, AMTN, ANG, ANKH, ANKRD30BL, ANLN, AP1S2, AP2A1, AP4S1, APOA2, APOBEC2, APOBR, APOC2, AQP11, AQP5, ARC, ARFGEF2, ARHGAP44,
ARX, ASB10, ASH1L-AS1, ASIC4, ASPSCR1, ASXL2, ATF2, ATF4, ATG2B, ATP2B1-AS1, ATP5IF1, ATP6V0B, ATP6V0C, ATP6V0D1, ATP6V1A, ATP6V1F, ATP6V1H, ATXN3, B3GNT9, B4GALT2, B9D1, BACC1, BACH1, BCL6B, BDNF,
BLNK, BLOC1S1, BLOC1S1-RDH5, BNIP3L, BOLA3-DT, BPTF, BRMS1L, C14orf180, C17orf107, C17orf58, C18orf21, C19orf53, C1S, C2orf76, C4A, C4B, C4B_2, C4orf46, C8orf44, C8orf44-SGK3, CACNB1, CAHM, CALCOCO1, CAMKV, CASP3,
CASP9, CBARP, CC2D1B, CCAR1, CCDC154, CCDC87, CCDC92, CCND1, CCNYL1, CD164, CD226, CD2AP, CD7, CDH26, CDKL3, CEBPA, CEBPB, CECR2, CEP162, CEP57, CFAP99, CGGBP1, CHD2, CHMP2B, CHN1,
CHRD, CHRNB2, CHTF18, CIART, CINP, CIPC, CLASP2, CLCN6, CLCN7, CLEC14A, CMSS1, CNOT6L, COMMD9, COPZ1, CREBBP, CRHR2, CRISPLD1, CRLF1, CS, CSDC2, CSTF2T, CTSA, CUL5, CUTA, CXCR5,
CXorf58, CYP19A1, CYP51A1, CYSTM1, DAB2IP, DAP3, DAZAP2, DCAF11, DCK, DENND6A, DEPDC1, DESI1, DGKH, DHRS2, DHX32, DHX35, DLG2, DLG4, DLX2, DMPK, DNAAF19, DNAJC7, DNAJC8, DOCK1, DOHH,
DPYSL2, DRC3, DUSP1, DUSP23, DUSP3, DVL2, DYRK1B, DZIP1, EBNA1BP2, EFCAB10, EFR3A, EGLN2, EIF3A, EIF4B, EIF5A2, ELOVL5, EMC9, EP300, EPC1, EPG5, ERAS, EREG, ERICH5, ESRP2, EXOC4,
EXOSC6, FABP6, FAM13B, FAM168B, FAM217B, FAM78A, FANK1, FARSA, FAS, FASN, FAT3, FAXC, FAXDC2, FBRS, FBXL15, FBXL2, FBXO33, FDFT1, FDPS, FEN1, FFAR2, FGF1, FGF12, FIBCD1, FKBP5,
FLVCR2, FNDC3A, FOXD3, FOXI1, FOXP2, FOXP3, FRG1BP, FSHR, FXYD7, GAA, GAPDH, GAREM2, GATA6, GATB, GCC1, GDF9, GET3, GET4, GGA2, GGT7, GIGYF2, GIT2, GLA, GLYR1, GMFB,
GMPPB, GMPR2, GNAI3, GNAT3, GNB2, GNL1, GPNMB, GPR107, GPRC5C, GPS2, GRK5, GRM2, GRPEL2, GRWD1, GRXCR2, GSG1L, GSX2, GTF2H1, GUCY2D, HAL, HARS2, HCAR1, HECTD3, HELT, HERC2P9,
HES1, HES5, HEXIM2, HMGCR, HMGCS1, HMGN1, HNF4A, HNRNPA3, HNRNPM, HNRNPUL2, HNRNPUL2-BSCL2, HOOK2, HOXA-AS3, HOXA10, HOXA10-AS, HOXA10-HOXA9, HOXA11, HOXA7, HOXB-AS3, HOXB3, HOXB4, HOXC11, HOXC13, HOXC5, HOXC9,
HOXD9, HS1BP3, HSD17B2, HSDL1, HSP90B1, HSPBAP1, HSPD1, HTR1D, HTR4, ID2, IDI1, IFITM3, IFT20, IGF1R, IGF2BP3, IGFLR1, IGFN1, IGSF1, IL11, ILF3, ILF3-DT, INPP5E, INSIG1, INSIG2, INTS6,
INTU, IRF9, IRS4, ITGB8, ITPRIPL1, JOSD1, JUN, JUND, JUP, KANSL1, KANSL1-AS1, KANSL2, KAT5, KBTBD13, KCNAB3, KCNE4, KCNK2, KCNK6, KDM4C, KDM6A, KIF1C, KIF26B, KIFC2, KLF15, KLHL24,
KLHL28, KPNB1, KRT78, KRT81, KRTAP2-2, KRTAP2-3, KRTAP2-4, KRTAP4-8, KRTCAP2, KTN1-AS1, LAMP1, LAMTOR1, LARGE2, LASP1NB, LATS2, LDB1, LDLR, LEF1-AS1, LETM2, LHX2, LIAS, LIN52, LINC00940, LINC01465, LINGO1,
LIPC, LIPJ, LMO1, LMX1A, LNPK, LOC100506801, LOC256880, LOC606724, LOC730183, LONP1, LOXL1, LRFN4, LRP1, LRP3, LRRC24, LRRC37A3, LRRC55, LSR, LTAP1, LUC7L2, LYPLA2, LZTS2, MAFG, MAMSTR, MAP1LC3B,
MAP2K4P1, MAP3K14-AS1, MAP3K20, MAPK1, MAPK3, MBD5, MC3R, MCIDAS, MEGF9, MFSD1, MGC16025, MGME1, MID1IP1, MIP, MIR106A, MIR1231, MIR125B1, MIR1260B, MIR15B, MIR16-2, MIR18B, MIR19B2, MIR20B, MIR24-1, MIR26A1,
MIR3175, MIR3186, MIR324, MIR3622B, MIR363, MIR3652, MIR3677, MIR3917, MIR3928, MIR4307, MIR4315-1, MIR4315-2, MIR4440, MIR4444-1, MIR4498, MIR4653, MIR4667, MIR4688, MIR4717, MIR4722, MIR4723, MIR4726, MIR4733, MIR4744, MIR4793,
MIR548AA1, MIR592, MIR608, MIR615, MIR642B, MIR659, MIR92A2, MIR92B, MIR933, MIR939, MIR940, MKLN1, MLX, MMAB, MMP23A, MMP23B, MRO, MRPL23-AS1, MRPL27, MRPL42P5, MRPS15, MRPS2, MSMO1, MTHFR, MTRNR2L1,
MTTP, MVD, MVK, MYBPC2, MYF6, MYO9A, NACC1, NADK, NALF2, NAPA, NAXE, NBPF1, NCKAP1, NCOA6, NDUFB3, NECAB3, NECTIN1, NEURL2, NFKBIA, NGDN, NHLRC1, NINJ1, NKIRAS1, NKX2-5, NLRP12,
NOC4L, NOL4, NOL4L, NOTCH4, NPC1L1, NR2E1, NRGN, NSMCE2, NTN4, NTRK3, OAZ3, OBI1, OGFRP1, OLFM3, OLMALINC, ONECUT2, OR11L1, OR2AT4, OR2W3, OR5AP2, OR9I1, ORC4, OSBPL8, OSGEP, OTOP2,
OTUD3, PA2G4, PABPC1L, PABPC1L2A, PABPC1L2B, PABPN1, PADI3, PANK3, PANK4, PAQR6, PARP3, PAX7, PCDH11X, PCDH11Y, PCDH8, PCDHGA8, PCDHGA9, PCDHGB4, PCDHGB5, PCED1A, PCM1, PCSK9, PDCD6IP, PDGFB, PDK4,
PDP2, PDXP, PELP1, PHF12, PHF20L1, PHOX2B, PHYHIP, PIAS2, PIGC, PIGP, PIGT, PIM2, PIP4K2C, PIP4P1, PKD1P1, PKLR, PKN1, PLA2G15, PLA2G3, PLCG1, PLD3, PLD5, PLEKHG5, PLPBP, PLPP6,
PMF1, PNN, PODNL1, POLR3C, POLR3E, POMGNT1, PON1, PON2, POU4F1, POU6F2, PPARG, PPCS, PPM1A, PPM1H, PPP1R10, PPP1R14D, PPP1R3B, PRDM10-DT, PRDM12, PRELID1, PRKAR2B, PRKCD, PRKG1, PRMT5, PRSS8,
PSMA6, PSMC3IP, PTBP1, PTCH1, PTMA, PTPN6, PTPRCAP, PVALB, RAB11B, RABEP1, RAI14, RAI2, RANBP1, RAP1GAP2, RAP2C, RAPGEF4-AS1, RBCK1, RBM39, RCHY1, RCOR2, RDH5, RECQL5, REV1, REV3L, RFFL,
RGL1, RGMA, RHCG, RHEBL1, RHNO1, RHOG, RHOJ, RHPN1-AS1, RIC1, RILP, RIT1, RNASE4, RNASEK, RNASEK-C17orf49, RND3, RNF103-CHMP3, RNF146, RNF181, RNF214, RNF222, RNF227, RO60, ROBO1, ROCK1P1, RORC,
RPA3, RPL23A, RPL28, RPL36AL, RPS28, RPS3A, RPS6KA4, RPS9, RSPRY1, RTF1, RTN4, SAE1, SALL2, SAPCD1, SASH3, SAXO2, SC5D, SCAMP3, SCAP, SCD, SDF2, SELENOH, SELENOI, SEMA4G, SEMA7A,
SERF2, SERF2-C15ORF63, SERPINE1, SETD5, SEZ6, SF3A3, SH3GL2, SHANK1, SHC4, SHPK, SLC12A6, SLC1A5, SLC23A3, SLC25A36, SLC31A2, SLC35A4, SLC35A5, SLC35F6, SLC35G6, SLC36A1, SLC37A3, SLC38A5, SLC44A2, SLC4A4, SLITRK2,
SLMAP, SMAD3, SMC3, SMC4, SMPD1, SNAI3-AS1, SNAP29, SNAP91, SNORD119, SNORD12, SNORD12B, SNORD15B, SNORD17, SNORD42B, SNORD73A, SNRPA, SNRPG, SNX2, SNX30, SNX5, SOCS2, SOD3, SOX18, SP1, SPATA12,
SPATA18, SPATA25, SPI1, SPMIP1, SPPL3, SPRED3, SPTBN4, SQLE, SREBF1, SREBF2, SRP54, SSNA1, STARD13, STARD4, STAT6, STAU2-AS1, STK16, STMN1, STRN3, STUB1, STX6, STXBP1, SUB1, SUMO1, SUPT16H,
SUSD2, SYBU, SYCE3, SYNE4, SYNGAP1, SYNGR1, SYPL2, SYT14, TAAR5, TADA1, TAF6L, TAGLN2, TBC1D16, TBC1D5, TBCC, TBK1, TBKBP1, TCEAL3, TCEAL6, TDG, TEX10, TEX12, THRSP, THUMPD2, TIMELESS,
TIMM10B, TINF2, TIPARP, TKFC, TLCD1, TMEM108, TMEM115, TMEM116, TMEM132A, TMEM132E-DT, TMEM185B, TMEM222, TMEM237, TMEM238L, TMEM265, TMEM91, TMT1A, TMX2, TMX2-CTNND1, TNFSF15, TNXB, TOB1, TOM1, TOP3A, TP53INP1,
TPP1, TRAIP, TRAPPC1, TRAPPC6B, TRIM3, TRIM34, TRIM67, TRIM8, TRIP12, TRMO, TRPM7, TRPT1, TRUB2, TSC1, TSPAN3, TSR3, TTLL9, TUBA8, TUBB2B, TUBB3, TUBG1, TUG1, TXNL4B, U2AF1L4, UBAP2L,
UBE2B, UBE2I, UBE2Q1, UBN1, UCN2, USF2, UST-AS1, UTP18, VAMP2, VAMP4, VEPH1, VGLL4, VMA12, VPS16, VPS26A, VPS26C, VPS33A, VPS35, VPS35L, VPS37B, WAC-AS1, WASHC2A, WASL, WDR13, WDR19,
WDR24, WDR37, WDR81, WFIKKN2, WHR1, WIZ, WNT10A, YAF2, YAP1, YIF1A, YTHDF3, ZBTB4, ZBTB40, ZC3H12A, ZCWPW1, ZFHX4, ZFYVE26, ZFYVE9, ZIC4, ZMIZ1, ZNF219, ZNF292, ZNF385A, ZNF438, ZNF496,
ZNF503-AS2, ZNF507, ZNF512, ZNF580, ZNF581, ZNF595, ZNF668, ZNF718, ZPBP, ZSWIM2
